# 19621087-Table1b

Organism: Homo sapiens
Source: Harmonizome dataset GeneSigDB Published Gene Signatures
Set type: PubMedID
Association: gene-PubMedID associations by PubMedID of publication reporting gene signature
Measurement: association by data aggregation

Genes (61):
AADAT, AKR1B10, ALG13, CALCR, CASS4, CBR3, CCDC116, CCN3, CCNO, CDH9, CGNL1, CLNK, CPA2, CYP24A1, CYRIA, DMKN, DMRT1, DNMT3A, DNMT3B, ENPP2, ENPP3, FAM169BP, FBP1, FGF5, FOXD3,
GALR2, GCLM, IL17B, IRAG2, KCNH8, LDOC1, LRTM2, MS4A10, MSRB2, MYB, MYL7, NAV2, NEUROG3, NMB, NQO1, OTOP1, PDZK1, PTGER4, RASGRP2, RASIP1, RYR3, SPTA1, SYNPO2, TBX4, TLCD1,
TMEM54, TNFSF11, TNNC2, TNRC6C, TOR3A, TP73, TSPAN8, TTN, VRTN, WT1, ZP3

Study: PMID:19621087
Link: http://genesigdb.org/genesigdb/signaturedetail.jsp?signatureId=19621087-Table1b
